isoprenoid metabolic process
Rattus norvegicus, Gene Ontology annotations

The chemical reactions and pathways involving isoprenoid compounds, isoprene (2-methylbuta-1,3-diene) or compounds containing or derived from linked isoprene (3-methyl-2-butenylene) residues.

Identifier: GO:0006720
Synonyms: isoprenoid metabolism
Parent terms: is a lipid metabolic process
Child terms with annotated genes: terpenoid metabolic process (116); isoprenoid biosynthetic process (45); isoprenoid catabolic process (10); polyprenol metabolic process (4); terpene metabolic process (2)
Aspect: biological process
Evidence codes: IDA direct assay; IEA electronic annotation; ISO sequence orthology; ISS sequence or structural similarity; TAS traceable author statement

Genes annotated directly (7):
- Nme1 (NME/NM23 nucleoside diphosphate kinase 1): involved in, IDA PMID:10952986; ISS; ISO
- Plpp6 (phospholipid phosphatase 6): involved in, ISS; ISO
- Mvk (mevalonate kinase): involved in, TAS PMID:11877411
- Phyh (phytanoyl-CoA 2-hydroxylase): involved in, IEA; ISO
- Bco2 (beta-carotene oxygenase 2): involved in, IEA
- Bco1 (beta-carotene oxygenase 1): involved in, IEA
- Ggps1 (geranylgeranyl diphosphate synthase 1): involved in, ISS; ISO

Further genes annotated to more specific terms (130):
Abca4, Acat2, Adh1c, Adh4, Adh5, Adh6, Adh6a, Adh7, Akr1b1, Akr1b10, Akr1b15, Akr1c1, Akr1c3, Aldh1a1, Aldh1a2, Aldh1a3, Aldh1a7, Aldh3a2, Aldh8a1, Aox1, Awat2, Cel, Ces1a, Ces1c, Ces1d,
Ces1dl1, Ces1e, Ces1f, Ces2a, Ces2c, Ces2e, Ces2el1, Ces2f, Ces2h, Ces2i, Ces2j, Cesl1, Clps, Coq2, Crabp2, Crh, Crppa, Cyp1a1, Cyp1a2, Cyp1b1, Cyp26a1, Cyp26b1, Cyp26c1, Cyp2c11, Cyp2c6,
Cyp2c6v1l1, Cyp2d4, Cyp2e1, Cyp2j4, Cyp2s1, Cyp2w1, Cyp3a2, Cyp3a9, Dgat1, Dgat2, Dhdds, Dhrs2, Dhrs3, Dhrs4, Dhrs7, Dhrs9, Dpm1, Dpm2, Dpm3, Egfr, Fabp1, Fdft1, Fdps, Gusb, Hmgcr,
Hmgcs1, Hmgcs2, Hsd17b6, Idi1, Idi2, Idi2-ps1, Idi2l2, Idi2l3, Ldlr, Lipa, Lipe, LOC102550988, LOC102551575, LOC120097764, LOC134482631, LOC134482634, LOC134482635, LOC134482779, LOC134482866, LOC134484812, LOC134485234, Lpl, Lrat, Lss, Mvd,
Pdss1, Pdss2, Pecr, Pgr, Plb1, Pmvk, Pnlip, Pnpla2, Pnpla4, Rarres2, Rbp1, Rbp2, Rbp4, Rdh10, Rdh11, Rdh12, Rdh13, Rdh14, Rdh16, Rdh5, Rdh7, Rdh8, Retsat, Rgr, Rpe65,
Scp2, Sdr16c5, Spatc1l, Srd5a1, Ttr
